Gene set: PHF8
Species: Homo sapiens
Database: Harmonizome dataset ChEA Transcription Factor Targets
Description: PHD finger protein 8. The protein encoded by this gene is a histone lysine demethylase that preferentially acts on histones in the monomethyl or dimethyl states. The encoded protein requires Fe(2+) ion, 2-oxoglutarate, and oxygen for its catalytic activity. Defects in this gene are a cause of mental retardation syndromic X-linked Siderius type (MRXSSD). Four transcript variants encoding different isoforms have been found for this gene. [provided by RefSeq, May 2010] (NCBI Entrez Gene Database, 23133)
Link: http://www.ncbi.nlm.nih.gov/gene/23133
Set type: transcription factor
Association: target gene-transcription factor associations from low-throughput or high-throughput transcription factor functional studies
Measurement: association by data aggregation

Genes (1473):
AAGAB, ABCC5, ABCD3, ABHD12, ABHD13, ABHD5, ABITRAM, ABL1, ACBD3, ACBD6, ACER3, ACOX1, ACP2, ACTB, ACTG1, ADM, ADO, ADPGK, ADSL, AFG3L1P, AFG3L2, AFMID, AGA, AGL, AGO3,
AGPAT2, AHCTF1, AHCYL2, AIDA, AIFM2, AIMP2, AIRIM, AKAP3, AKAP8, AKAP9, AKR1A1, AKT1S1, ALAS1, ALDH1B1, ALDH7A1, ALG6, ALG8, AMD1, ANAPC1, ANAPC2, ANGEL2, ANKHD1, ANKMY1, ANKRD11, ANKRD13C,
ANKRD16, ANKRD34A, ANKS1A, ANKZF1, ANP32E, AP4B1, APAF1, APOLD1, APRT, AQP6, ARHGAP1, ARHGAP29, ARHGDIA, ARHGEF7, ARID2, ARIH1, ARIH2, ARIH2OS, ARL15, ARL2BP, ARL4A, ARL6IP1, ARL6IP6, ARL8A, ARRDC3,
ARV1, AS3MT, ASB13, ASB8, ASF1B, ASH1L, ASXL1, ATAD2, ATF1, ATF4, ATF5, ATG13, ATG16L2, ATG4C, ATG9A, ATP1B1, ATP1B3, ATP5F1B, ATP5MF, ATP6V0A2, ATP6V0B, ATP6V1H, ATPSCKMT, ATRIP, AZI2,
AZIN1, B2M, B3GALNT2, BAIAP2, BANF1, BAP1, BCL2L11, BCL7C, BDNF-AS, BICC1, BICD1, BICD2, BLCAP, BLMH, BLTP3B, BMP6, BMS1, BOP1, BORA, BORCS7, BPGM, BRAF, BRAP, BRD9, BRIX1,
BROX, BTAF1, BTD, BTF3, BTF3L4, BTG1, BTG2, BUD23, C11orf58, C15orf61, C19orf12, C1orf198, C1QL4, C2CD5, C2orf42, C6orf120, C6orf52, C8orf33, C8orf76, C9orf163, CABIN1, CACYBP, CAGE1, CALM1, CALR,
CALU, CAND1, CAPN2, CAPN7, CARINH, CARNMT1, CASP7, CBFB, CBLL1, CBX4, CBX5, CCDC127, CCDC142, CCDC174, CCDC180, CCDC186, CCDC59, CCN1, CCND1, CCNE2, CCNL1, CCT5, CCT7, CCT8, CD109,
CD2AP, CD55, CD58, CD83, CDC123, CDC14A, CDC25A, CDC25C, CDC34, CDCA8, CDK13, CDK3, CDKN1C, CDKN2AIP, CDT1, CEBPA, CEBPB, CELF6, CENPBD1P, CENPM, CEP57L1, CEP72, CEP95, CERS2, CERT1,
CFAP45, CFAP97D1, CFL1, CHCHD4, CHCHD7, CHD1L, CHDH, CHMP1A, CHMP4C, CHRAC1, CHRNA5, CHTF8, CIRBP, CKAP5, CKS2, CLASP2, CLCC1, CLCN2, CLN6, CLPTM1L, CMC1, CMSS1, CNOT4, COA4, COA5,
COG1, COLGALT1, COMMD10, COMMD5, COPB2, COPE, COPZ1, COQ4, COQ8A, COX10, COX11, COX20, CPNE8, CPSF1, CPSF3, CPSF4, CRBN, CREB3, CREB3L4, CREG1, CRELD1, CRIM1, CRLS1, CRYZ, CSAD,
CSE1L, CSRNP2, CTBP2, CTBS, CTCF, CTF1, CTH, CTSL, CTU1, CUL5, CXCR4, CYB561A3, CYB561D2, CYCS, CYP11A1, CYP51A1, CZIB, DALRD3, DAP3, DBNL, DBR1, DBT, DCAF1, DCAF6, DCLRE1B,
DCP1A, DCUN1D2, DDB1, DDIT3, DDIT4, DDX1, DDX17, DDX31, DDX39A, DDX3X, DDX47, DDX49, DDX5, DDX55, DECR1, DELE1, DENND1B, DENND2C, DENND4A, DENR, DEPDC1, DGAT1, DHFR, DHX38, DIMT1,
DIPK1A, DIPK2A, DIS3L, DNAJA3, DNAJB1, DNAJB12, DNAJC19, DNAJC30, DNAJC6, DNAJC9, DNASE2, DNM1L, DOK1, DPH1, DPP8, DPYD, DRC10, DRC8, DRC9, DTL, DUS3L, DUSP10, DUSP16, DUSP2, DUSP22,
DUSP28, DUSP3, DVL3, DYNC1LI1, E2F7, E4F1, EBAG9, EDEM1, EEF1A1, EEF1AKMT2, EEF1AKMT3, EEF2, EEIG1, EEIG2, EFCAB7, EFNA1, EHD1, EIF1AD, EIF2B5, EIF3B, EIF3D, EIF3E, EIF4A1, EIF4A2, EIF4A3,
EIF4G2, EIF4H, ELAVL1, ELF3, ELFN1, ELK4, ELMOD3, ELOC, ELP1, ELP6, EMG1, ENDOG, ENTR1, EPB41L5, EPC1, EPM2AIP1, EPS8, ERH, ETF1, ETFA, EWSR1, EXO1, EXOC3, EXOC3-AS1, EXOC8,
EXOSC4, EXOSC7, F11R, FAM120A, FAM120AOS, FAM133B, FAM162A, FAM234A, FAM234B, FAM24B, FAM43A, FAM53B, FAM53C, FAM91A1, FANCG, FANCI, FAR1, FASN, FASTKD3, FASTKD5, FBF1, FBH1, FBXL6, FBXO4, FBXW11,
FBXW2, FBXW4, FCHSD2, FCRLB, FEM1B, FEN1, FGFR1OP2, FH, FKBP10, FKBP4, FLOT1, FLVCR1, FNBP4, FNTB, FOSB, FOSL2, FOXC1, FOXJ3, FOXM1, FOXO3, FRG1, FSAF1, FSCN1, FTL, FTSJ3,
FUBP1, FUS, FXN, FYCO1, GABPB2, GADD45B, GALNS, GALNT10, GAPDH, GBA2, GBF1, GCH1, GCLM, GEMIN6, GFOD1, GFUS, GGA3, GGNBP2, GIN1, GLMN, GLO1, GLS, GLT8D1, GLUD1, GMPS,
GNAI1, GNAI3, GNAS, GNB1L, GNL3, GNPAT, GNPTG, GOLGB1, GORASP1, GPAM, GPD1L, GPI, GPRC5A, GPX8, GSK3A, GSTM3, GTF2A1, GTF2B, GTF3C2, GTF3C4, GTF3C5, GTF3C6, GUK1, H1-10, H1-10-AS1,
H2AC17, H2AC25, H2AJ, H2AX, H2AZ1, H2BC17, H2BC26, H3-3B, H3C12, HACD3, HACL1, HADHA, HADHB, HARBI1, HBEGF, HCG4B, HDGF, HEATR3, HECTD2, HENMT1, HERPUD1, HEXA, HEXD, HGSNAT, HHAT,
HHEX, HIGD2A, HINT1, HMG20A, HMGB2, HMGXB3, HNRNPA0, HNRNPA1, HNRNPAB, HNRNPH1, HNRNPLL, HNRNPM, HNRNPUL1, HOXA11, HOXA11-AS, HS2ST1, HSF1, HSP90AA1, HSP90AB1, HSPA1A, HSPA1B, HSPA1L, HSPA5, HSPD1, HSPE1,
HYAL1, IARS2, IBA57, ID2, IDE, IDH2, IDI1, IER2, IER3, IER5, IER5L, IFRD1, IFT80, IKBIP, IL17RB, IL4I1, IMMT, IMPDH1, IMPDH2, INO80D, INTS13, INTS15, INTS2, INTS6, INTS7,
IP6K2, IPO11, IPO9, IQCH, IRF1, ISOC1, ITFG2, ITGB1BP1, ITGB3BP, ITPR1, IVNS1ABP, JAGN1, JAK2, JARID2, JMJD4, JPT1, JUN, JUNB, KAT6A, KAT7, KCNK1, KCTD10, KCTD5, KDM1A, KDM4A,
KDM4B, KDM5B, KDM8, KHDC4, KIAA0753, KIAA1143, KIAA1191, KIF15, KIF20B, KIF24, KITLG, KLF2, KLHDC4, KLHL42, KLHL7, KMT2E, KNTC1, KPNA5, KRABD5, KYAT3, LACTB2, LAMTOR2, LAMTOR5, LANCL2, LAPTM4B,
LASP1, LBR, LEPR, LGALSL, LGTN, LHX4, LIG1, LIG3, LIG4, LIMA1, LIN7C, LIN9, LINC01011, LINC01465, LMAN2, LMLN, LOC100128164, LOC256880, LOC652276, LOC728613, LOXL3, LPCAT1, LPCAT3, LPCAT4, LRATD2,
LRBA, LRIG3, LRRC41, LRRC8B, LRRFIP2, LRRIQ3, LRSAM1, LTA4H, LTAP1, LUC7L, LUC7L2, LY6K, LYPD3, LZIC, LZTR1, M6PR, MACROH2A1, MAF1, MAGI3, MAN1A2, MAN2C1, MANF, MAP1LC3B, MAP2K5, MAP3K10,
MAP3K12, MAP7D1, MAPK1, MAPK14, MAPK8IP3, MARCKSL1, MAT2A, MAU2, MBD6, MBTD1, MCCC2, MCM9, MCMBP, MCRS1, MCUR1, MED10, MED22, MED26, MED29, MED8, MEIS1, MEPCE, METTL1, METTL13, METTL16,
METTL25, MFAP3L, MFSD11, MGME1, MGRN1, MIER1, MITD1, MIX23, MKNK2, MLH1, MLKL, MORC2, MPC2, MPDU1, MPG, MPHOSPH9, MPI, MRPL3, MRPL4, MRPL51, MRPL55, MRPL57, MRPS18B, MRPS35, MRPS5,
MRPS7, MRRF, MSANTD3, MSH3, MSL2, MSX1, MTARC2, MTCH2, MTDH, MTERF3, MTHFS, MTMR10, MTRFR, MTRR, MUS81, MVD, MYBL1, MYH9, MYO10, MZT1, NAA25, NADK2, NAP1L4, NARF, NAT10,
NCAPD2, NCBP2, NCEH1, NCOA6, NDEL1, NDRG1, NDUFA7, NDUFA9, NDUFAF1, NDUFAF3, NDUFAF6, NDUFB9, NDUFC2, NEDD1, NFATC3, NFE2L1, NFIA, NFKB1, NGLY1, NHERF1, NIPBL, NMD3, NME1-NME2, NMNAT1, NOL7,
NOM1, NOP16, NOP2, NOP56, NPM1, NPRL2, NPTX1, NR1H3, NR4A1, NRARP, NRBF2, NRBP1, NREP, NRF1, NSMAF, NT5DC2, NUB1, NUDT2, NUDT5, NUFIP2, NUP205, NUP42, NUP62, NXF1, OAS3,
OASL, OCEL1, ODF2L, OFD1, OGFOD3, ORMDL1, OSBPL8, OXR1, P2RX4, P3H4, P4HA1, PA2G4, PAAF1, PACSIN2, PAF1, PAIP1, PAK1IP1, PAPOLA, PARP1, PARVB, PATL1, PBRM1, PCBD2, PCBP2, PCIF1,
PCNA, PCNP, PCYT1A, PDCD2, PDCD6, PDCD6IP, PDCD7, PDE4DIP, PDK3, PDLIM7, PEBP1, PEPD, PEX16, PFKM, PFN4, PGAM5, PGM1, PHB2, PHETA2, PHF7, PHGDH, PHKA2, PHLDA1, PHLDA2, PHLDA3,
PIGG, PIGP, PIK3CA, PIM3, PIP4K2A, PKM, PLAG1, PLEKHJ1, PLGRKT, PLK2, PLK4, PLLP, PLPP3, PM20D2, PMM2, PMPCA, PMS1, PMS2, PNN, PNP, POC1A, POGZ, POLD2, POLDIP2, POLG,
POLH, POLK, POLR1C, POLR1E, POLR1F, POLR2A, POLR2C, POLR2H, POLR3B, POLR3D, POLR3GL, POLR3H, PPCS, PPHLN1, PPIF, PPIH, PPIP5K2, PPM1D, PPM1G, PPM1L, PPOX, PPP1R10, PPP1R2, PPP2CA, PPP2R3A,
PPP2R5A, PPP2R5D, PRADC1, PRCC, PRDX2, PRDX6, PREP, PRH1, PRKAG1, PRKAR2A, PRMT7, PRPF31, PRPF40A, PRPSAP1, PRR4, PRRG4, PSMA7, PSMC5, PSMD3, PSMD5, PSMD8, PSMG3, PSMG4, PSTK, PTBP2,
PTCD1, PTDSS1, PTGES2, PTGFRN, PTPN23, PURB, PXDC1, PYGO2, PYM1, PYROXD1, QARS, QRICH1, RAB11FIP5, RAB3GAP2, RAB5B, RABEPK, RABGGTB, RABIF, RAD1, RAD54L2, RALGDS, RANBP10, RANBP9, RAPGEF6, RASA1,
RASA2, RB1CC1, RBBP8, RBL1, RBM15, RBM18, RBM25, RBM33, RBM4B, RBM6, RBMX, RBMXL1, RCC1L, RCCD1, RCOR3, REEP5, RESF1, RETSAT, REV3L, RGP1, RGS2, RGS20, RHBDD3, RHOB, RIBC1,
RIC1, RIC8B, RIOK1, RIPK1, RIPK2, RLIG1, RMI1, RNASEH2B, RNF103, RNF13, RNF139, RNF6, ROCK1, RPAP2, RPAP3, RPF1, RPL10A, RPL12, RPL13, RPL15, RPL18A, RPL23, RPL27A, RPL28, RPL37,
RPL4, RPL5, RPL7A, RPLP0, RPLP1, RPLP2, RPP25, RPRD1B, RPS14, RPS18, RPS20, RPS26, RPS27, RPS28, RPS5, RPS6, RPS8, RPSA, RRP9, RSRC2, RSRP1, RTL10, RUSC1-AS1, RUSF1, RWDD1,
RWDD3, RXYLT1, SACK1D, SACM1L, SAMM50, SAR1A, SASS6, SAT1, SCAF11, SCAF4, SCAMP1, SCAMP2, SCAMP3, SCAP, SCARNA12, SCARNA2, SCYL3, SDC4, SDCBP, SDE2, SDF2L1, SDHA, SEC11A, SEC13, SEC16A,
SEC62, SELENOT, SELENOW, SEM1, SEMA3G, SENP1, SERBP1, SERPINB1, SETD2, SETD6, SF3A2, SFPQ, SFT2D3, SFXN4, SH2B2, SH3BP5L, SHARPIN, SHB, SHLD2, SHTN1, SIRT1, SIX2, SKA3, SKP1, SLC12A2,
SLC16A1, SLC16A3, SLC19A2, SLC22A15, SLC25A19, SLC25A28, SLC25A3, SLC25A38, SLC25A4, SLC26A6, SLC2A11, SLC33A2, SLC35A3, SLC35B1, SLC35B3, SLC35D1, SLC35E1, SLC35G1, SLC35G6, SLC36A4, SLC38A1, SLC39A9, SLC44A1, SLC52A2, SLC71A1,
SLC7A5, SLC7A6, SLC7A6OS, SLC9D1, SLFN5, SMAD3, SMARCD2, SMARCE1, SMC1A, SMC4, SMCHD1, SMCR8, SMDT1, SMG6, SMIM12, SMIM15, SMOC1, SMPD1, SMYD2, SNAI1, SNAP47, SNHG6, SNHG7, SNORA16A, SNORA21,
SNORA3A, SNORA3B, SNORA48, SNORA51, SNORA52, SNORA6, SNORA65, SNORA68, SNORA81, SNORD110, SNORD12, SNORD12B, SNORD12C, SNORD18A, SNORD18B, SNORD18C, SNORD19, SNORD1B, SNORD2, SNORD24, SNORD36A, SNORD36B, SNORD36C, SNORD37, SNORD38A,
SNORD38B, SNORD45A, SNORD45B, SNORD45C, SNORD46, SNORD54, SNORD55, SNORD59A, SNORD59B, SNORD60, SNORD61, SNORD68, SNORD72, SNORD87, SNORD99, SNRNP40, SNX5, SOCS2, SOCS7, SOD1, SOX6, SP4, SPATA17, SPATA33, SPATS2,
SPCS1, SPCS2, SPG7, SPHK1, SPIDR, SPRTN, SPRYD3, SPTAN1, SRA1, SREK1, SRM, SRR, SRRM2, SRSF2, SRSF6, SRSF7, SS18, SS18L1, SSNA1, SSR1, SSU72, ST20, ST3GAL1, ST3GAL3, STARD7,
STC2, STIM1, STK10, STK35, STK38L, STRAP, STT3B, STX10, STX16, STXBP4, SUCO, SUGP1, SUMF1, SUV39H2, SYNGR2, SYNM, SZT2, TACC2, TADA1, TAF11, TAF15, TAF4, TAGLN2, TAP2, TARBP2,
TARS1, TARS3, TATDN1, TBC1D17, TBC1D22A, TBC1D4, TBCA, TDRD3, TEAD4, TECR, TELO2, TEN1, TENT5C, TERC, TEX10, TEX261, TEX30, TFAM, TFAP2A, TFAP4, TFDP1, TFPT, TFRC, TGIF1, TGOLN2,
THADA, THAP7, THEM6, THOC1, THUMPD3, TIGD6, TIMM22, TIMM44, TIMP2, TK1, TKFC, TLN1, TLX3, TM2D3, TMA16, TMBIM6, TMED3, TMED7, TMEM11, TMEM126A, TMEM138, TMEM14A, TMEM14B, TMEM18, TMEM186,
TMEM243, TMEM248, TMEM258, TMEM267, TMEM43, TMEM50B, TMEM69, TMEM70, TMEM9B, TMSB4XP8, TNFAIP2, TNFSF9, TNNI3K, TNRC18, TOB1, TOB2, TOMM22, TOMM5, TOP1, TOP1MT, TOP2B, TOP3A, TOR1AIP1, TOR3A, TPCN1,
TPD52L2, TPI1, TPM3, TPPP, TPRN, TRAF7, TRAPPC2, TRAPPC2L, TRIM25, TRIM28, TRIM45, TRIM52, TRIO, TRIP11, TRIP13, TRMO, TRMT10C, TRMT13, TRRAP, TRUB2, TSNAXIP1, TSPAN9, TSPO, TSR3, TTC12,
TTC13, TTC17, TTC21A, TTC3, TTC31, TTC38, TTI1, TUBA1B, TUBB2A, TUBB3, TUBB4B, TUBGCP3, TUFT1, TUG1, TUSC1, TUT7, TXN, TXNDC12, TXNDC15, TXNDC17, TXNDC5, TXNL4B, TYSND1, TYW3, U2SURP,
UAP1, UBAC2, UBAP2, UBAP2L, UBC, UBE2E2, UBE2Q2P1, UBE3B, UBL7, UBOX5, UBP1, UBQLN1, UBQLN4, UCHL3, UCK2, UCKL1, UHMK1, ULK3, UNC50, UNK, UPF1, UQCRH, USE1, USP13, USP18,
USP24, USP33, USP38, USP42, USP47, USP53, UTP18, UTP25, UTP4, VAMP1, VCL, VCP, VEGFA, VGLL4, VIRMA, VMA12, VPS13B, VPS52, VPS54, VWA8, WAC, WAPL, WARS2, WASL, WDR1,
WDR27, WDR43, WDR47, WDR73, WDR90, WLS, WRNIP1, WWC2, WWC2-AS2, XKR9, XPO5, XRRA1, XYLT2, YAE1, YAF2, YBX3, YEATS4, YIPF3, YTHDF3, YWHAQ, YY1AP1, ZBED5, ZBED8L, ZBTB10, ZBTB4,
ZC3H12A, ZC3H15, ZC3H7B, ZC3H8, ZC3HAV1L, ZCCHC17, ZCCHC3, ZCCHC7, ZCRB1, ZCWPW1, ZCWPW2, ZDHHC3, ZFAND5, ZFAS1, ZFP36L2, ZFP64, ZFR, ZFX, ZHX1, ZIC5, ZMYND11, ZMYND12, ZNF10, ZNF146, ZNF16,
ZNF181, ZNF232, ZNF248, ZNF250, ZNF252P, ZNF252P-AS1, ZNF263, ZNF282, ZNF335, ZNF33B, ZNF346, ZNF383, ZNF398, ZNF408, ZNF425, ZNF428, ZNF436, ZNF436-AS1, ZNF460, ZNF518A, ZNF529, ZNF543, ZNF544, ZNF546, ZNF565,
ZNF566, ZNF592, ZNF619, ZNF621, ZNF622, ZNF638, ZNF644, ZNF655, ZNF670, ZNF672, ZNF695, ZNF696, ZNF697, ZNF7, ZNF714, ZNF721, ZNF74, ZNF740, ZNF8, ZNF837, ZNFX1, ZSCAN22, ZWILCH
